microRNA set: NR1D1
Species: Homo sapiens
Database: miEAA, miRTarBase mature

microRNAs (1):
hsa-miR-335-5p
